Organism: Homo sapiens
Source: Probes & Drugs

Targets (4):
- AMPC: biochemical pActivity 5.55
- PKM (pyruvate kinase M1/2): biochemical pActivity 6.5
- POLB (DNA polymerase beta): biochemical pActivity 4.05
- ALDH1A1 (aldehyde dehydrogenase 1 family member A1): biochemical pActivity 4.7

Compound: WAY-387802
